sensory organ development
Bos taurus, Gene Ontology annotations

The process whose specific outcome is the progression of sensory organs over time, from its formation to the mature structure.

Identifier: GO:0007423
Synonyms: sense organ development
Parent terms: is a animal organ development
Child terms with annotated genes: eye development (139); ear development (60); nose development (6); tongue development (8); neuromast development (2); otic vesicle development (1); sensory organ morphogenesis (83)
Aspect: biological process
Evidence codes: IBA biological aspect of ancestor; IEA electronic annotation

Genes annotated directly (1):
- FAT4 (FAT atypical cadherin 4): involved in, IEA

Genes annotated directly: involved in, IBA (16):
- ASCL2 (achaete-scute family bHLH transcription factor 2)
- ATOH7 (atonal bHLH transcription factor 7)
- BHLHA15 (basic helix-loop-helix family member a15)
- BHLHE23 (basic helix-loop-helix family member e23)
- MYO7A (myosin VIIA)
- NEUROD1 (neuronal differentiation 1)
- NEUROD2 (neuronal differentiation 2)
- NEUROD6 (neuronal differentiation 6)
- NEUROG1 (neurogenin 1)
- NEUROG2 (neurogenin 2)
- NEUROG3 (neurogenin 3)
- OLIG1 (oligodendrocyte transcription factor 1)
- OLIG2 (oligodendrocyte transcription factor 2)
- PAX2 (paired box 2)
- PAX6 (paired box 6)
- PAX8 (paired box 8)

Further genes annotated to more specific terms (194):
FOXL2, TFAP2A, CRYGD, PLS1, SLC39A5, ZNF513, MEIS3, C5H12orf57, RP1L1, TSKU, FOXE3, LRIG3, HDAC1, CLDN3, CRYBA1, NECTIN3, CRB1, LRIG1, COL2A1, CALB1, CRYBB3, MFAP2, DRD2, ALDH1A3, TMEM132E,
CRYGA, ATF4, PTPRM, EYA4, SIX6, PBX1, PTF1A, OSR2, BMP7, CRYGS, WNT10A, PDGFRB, SCO2, CHRDL1, NF2, EPHA4, SLC44A4, RAB3GAP1, CRYBA2, CRYBB1, SIX1, POU4F2, SMARCA4, ANGPTL7, MFAP5,
TBX2, NEUROD4, TDRD7, HOXA1, SMARCD3, RP1, PMEL, CPAMD8, RD3, OC90, DCX, SOX12, LAMA1, CLDN19, USH1C, TGFB2, JAG1, PAFAH1B1, PCDH15, SMG9, A0A3Q1MI16, BFSP1, ZHX2, SIPA1L3, ADAM10,
STAT3, INTU, BLOC1S3, ATP2B2, ADAMTS18, SLC1A1, LOC538688, SH3PXD2B, THY1, SAXO6, TENM3, FBN2, GRXCR1, MAF, SLC17A6, PHACTR4, MEIS1, GJB2, PDE6B, STOX1, ACVRL1, MCM2, HMX3, TH, EPHB2,
KCNMA1, PROM1, MSX1, SOBP, CYP1B1, COL5A1, ZDHHC16, KCNQ1, MED1, LCTL, SOD1, SOX11, TYRP1, PBX3, CRYBA4, FOXF2, PI4KB, FZD5, SIX4, SLC4A7, LRP5, COL5A2, MEGF11, MAB21L1, MYO6,
ACTL6A, PRSS56, CRYAA, TBC1D32, SLC30A4, SAMD7, TSPAN12, MAB21L2, SDK2, GPM6A, CRB2, CRYGC, CYP26B1, PITX3, TMOD1, LHX3, STRA6, GATA3, PBX4, PDE6A, TIFAB, CRYBG3, CRYGB, PRKRA, PROX1,
WHRN, INHBA, TWIST1, WDPCP, CRYBB2, PRICKLE1, SMOC1, ATF6, CNGA3, ATP6V1B1, PLA2G16, NKX2-6, IFT88, ATG4B, CHD7, SIX3, SLC6A3, EDNRA, SPARC, MYO3B, BLOC1S6, OPN5, RAB18, ATP8B1, OTOP1,
RORB, OSR1, HIPK2, PROX2, A0AAA9SKG6, FREM2, BMP6, TPRN, RS1, BMPR2, DZANK1, ABCB5, NIPBL, NRL, PXDN, EFEMP1, NECTIN1, TMIE, DLL1
